base-excision repair
Saccharomyces cerevisiae S288C, Gene Ontology annotations

In base excision repair, an altered base is removed by a DNA glycosylase enzyme, followed by excision of the resulting sugar phosphate. The small gap left in the DNA helix is filled in by the sequential action of DNA polymerase and DNA ligase.

Identifier: GO:0006284
Synonyms: BER
Parent terms: is a DNA repair
Child terms with annotated genes: base-excision repair, AP site formation (5); base-excision repair, gap-filling (2)
Aspect: biological process
Evidence codes: IBA biological aspect of ancestor; IDA direct assay; IEA electronic annotation; IGI genetic interaction; IMP mutant phenotype; TAS traceable author statement

Genes annotated directly (16):
- APN1 (DNA-(apurinic or apyrimidinic site) lyase APN1): involved in, IDA PMID:9295360; IBA
- APN2 (DNA-(apurinic or apyrimidinic site) lyase APN2): involved in, IGI with APN1 PMID:9765213; IBA
- CDC9 (DNA ligase (ATP) CDC9): involved in, IMP PMID:10052932
- MRE11 (MRX complex nuclease subunit): involved in, IMP PMID:20040573
- NTG1 (bifunctional N-glycosylase/AP lyase NTG1): involved in, IDA PMID:14500818; IEA
- NTG2 (bifunctional N-glycosylase/AP lyase NTG2): involved in, IDA PMID:14500818; IEA
- PAP2 (non-canonical poly(A) polymerase PAP2): involved in, IGI with NTG1 PMID:17983848; IGI with RAD27 PMID:17983848; IGI with OGG1 PMID:17983848; IGI with NTG2 PMID:17983848; 1 more
- POL2 (DNA polymerase epsilon catalytic subunit): involved in, IMP PMID:8423775
- POL31 (DNA-directed DNA polymerase delta subunit POL31): involved in, TAS PMID:9745046
- POL32 (DNA polymerase delta subunit POL32): involved in, TAS PMID:9745046
- POL4 (DNA-directed DNA polymerase IV): involved in, IBA
- RAD14 (DNA repair protein RAD14): involved in, IBA
- RAD50 (MRX complex DNA-binding subunit): involved in, IMP PMID:20040573
- STH1 (RSC chromatin remodeling complex ATPase subunit STH1): involved in, IMP PMID:24674626
- TPP1 (polynucleotide 3'-phosphatase): involved in, IBA
- XRS2 (Xrs2p): involved in, IGI with NTG1 PMID:20040573; IGI with APN1 PMID:20040573; IGI with NTG2 PMID:20040573; IMP PMID:20040573

Genes annotated directly: involved in, IEA (4):
UNG1, MAG1, RAD27, OGG1

Further genes annotated to more specific terms (1):
- POL3 (DNA-directed DNA polymerase delta POL3)
